Gene list: regulation of mesenchymal stem cell differentiation
Species: Homo sapiens
Database: Harmonizome dataset GO Biological Process Annotations 2023
Description: Any process that modulates the frequency, rate or extent of mesenchymal stem cell differentiation. (Gene Ontology, GO_2000739)
Link: http://amigo.geneontology.org/amigo/term/GO_2000739
Set type: biological process
Association: gene-biological process associations from curated gene annotations
Measurement: association by literature curation

Genes (8):
- GSK3B (glycogen synthase kinase 3 beta)
- LTBP2 (latent transforming growth factor beta binding protein 2)
- PDGFRA (platelet derived growth factor receptor alpha)
- REST (RE1 silencing transcription factor)
- SLC4A11 (solute carrier family 4 member 11)
- SOX5 (SRY-box transcription factor 5)
- SOX6 (SRY-box transcription factor 6)
- SOX9 (SRY-box transcription factor 9)
